metal ion transmembrane transporter activity
Candidozyma auris, Gene Ontology annotations

Enables the transfer of metal ions from one side of a membrane to the other.

Identifier: GO:0046873
Parent terms: is a monoatomic cation transmembrane transporter activity
Child terms with annotated genes: potassium ion transmembrane transporter activity (3); sodium ion transmembrane transporter activity (5); calcium ion transmembrane transporter activity (3); magnesium ion transmembrane transporter activity (4); transition metal ion transmembrane transporter activity (10); metal cation:monoatomic cation antiporter activity (3)
Aspect: molecular function
Evidence codes: IEA electronic annotation

Genes annotated directly: enables, IEA (18):
B9J08_002836, CJI97_003416, CJI97_004011, CJI97_000010, B9J08_004012, B9J08_001185, B9J08_002789, CJI97_001444, B9J08_003040, B9J08_001162, CJI97_003732, CJI97_001026, B9J08_003657, B9J08_003341, B9J08_000003, CJI97_002891, B9J08_002199, CJI97_001421

Further genes annotated to more specific terms (20):
- B9J08_003002
- B9J08_000170
- B9J08_002108
- CJI97_002517
- B9J08_002950
- CJI97_002271
- CJI97_003591
- B9J08_005395
- B9J08_000473
- B9J08_002080
- CJI97_004859
- CJI97_000678
- CJI97_002642
- B9J08_002173
- CJI97_000259
- CJI97_005478
- CJI97_000263
- CJI97_003027
- B9J08_002464
- CJI97_000855
